sodium ion transport
Homo sapiens, Harmonizome dataset GO Biological Process Annotations 2023

The directed movement of sodium ions (Na+) into, out of or within a cell, or between cells, by means of some agent such as a transporter or pore. (Gene Ontology, GO_0006814)

Link: http://amigo.geneontology.org/amigo/term/GO_0006814
Set type: biological process
Association: gene-biological process associations from curated gene annotations
Measurement: association by literature curation

Genes (90):
- SLC8A3 (solute carrier family 8 member A3)
- ASIC2 (acid sensing ion channel subunit 2)
- SLC6A11 (solute carrier family 6 member 11)
- ASIC4 (acid sensing ion channel subunit family member 4)
- CATSPER3 (cation channel sperm associated 3)
- SCN11A (sodium voltage-gated channel alpha subunit 11)
- SCN1A (sodium voltage-gated channel alpha subunit 1)
- SLC6A17 (solute carrier family 6 member 17)
- SCNN1B (sodium channel epithelial 1 subunit beta)
- SLC6A6 (solute carrier family 6 member 6)
- SLC12A2 (solute carrier family 12 member 2)
- SLC5A4 (solute carrier family 5 member 4)
- PKD2L1 (polycystin 2 like 1, transient receptor potential cation channel)
- WNK4 (WNK lysine deficient protein kinase 4)
- ASIC3 (acid sensing ion channel subunit 3)
- SLC23A2 (solute carrier family 23 member 2)
- ATP1B3 (ATPase Na+/K+ transporting subunit beta 3)
- SCN3A (sodium voltage-gated channel alpha subunit 3)
- NALCN (sodium leak channel, non-selective)
- ASIC1 (acid sensing ion channel subunit 1)
- SLC24A4 (solute carrier family 24 member 4)
- SLC6A20 (solute carrier family 6 member 20)
- HCN4 (hyperpolarization activated cyclic nucleotide gated potassium channel 4)
- SLC5A5 (solute carrier family 5 member 5)
- ATP1B1 (ATPase Na+/K+ transporting subunit beta 1)
- SCN2B (sodium voltage-gated channel beta subunit 2)
- SCN2A (sodium voltage-gated channel alpha subunit 2)
- SLC6A14 (solute carrier family 6 member 14)
- SLC9A8 (solute carrier family 9 member A8)
- SLC6A13 (solute carrier family 6 member 13)
- SLC34A1 (solute carrier family 34 member 1)
- SCN9A (sodium voltage-gated channel alpha subunit 9)
- SLC6A19 (solute carrier family 6 member 19)
- SLC6A4 (solute carrier family 6 member 4)
- KCNK1 (potassium two pore domain channel subfamily K member 1)
- SLC5A2 (solute carrier family 5 member 2)
- SLC24A1 (solute carrier family 24 member 1)
- ASIC5 (acid sensing ion channel subunit family member 5)
- SLC6A18 (solute carrier family 6 member 18)
- SLC6A2 (solute carrier family 6 member 2)
- SCNN1G (sodium channel epithelial 1 subunit gamma)
- SLC5A12 (solute carrier family 5 member 12)
- PKD2 (polycystin 2, transient receptor potential cation channel)
- SLC6A12 (solute carrier family 6 member 12)
- SLC5A8 (solute carrier family 5 member 8)
- HCN1 (hyperpolarization activated cyclic nucleotide gated potassium channel 1)
- SCN4B (sodium voltage-gated channel beta subunit 4)
- ATP1A2 (ATPase Na+/K+ transporting subunit alpha 2)
- SLC6A9 (solute carrier family 6 member 9)
- SLC6A15 (solute carrier family 6 member 15)
- SLC9A5 (solute carrier family 9 member A5)
- SCN8A (sodium voltage-gated channel alpha subunit 8)
- SLC6A8 (solute carrier family 6 member 8)
- SLC5A1 (solute carrier family 5 member 1)
- HCN3 (hyperpolarization activated cyclic nucleotide gated potassium channel 3)
- SCN1B (sodium voltage-gated channel beta subunit 1)
- SCN3B (sodium voltage-gated channel beta subunit 3)
- SCNN1D (sodium channel epithelial 1 subunit delta)
- FGF13 (fibroblast growth factor 13)
- SLC34A3 (solute carrier family 34 member 3)
- CATSPER4 (cation channel sperm associated 4)
- SLC9B2 (solute carrier family 9 member B2)
- SCN10A (sodium voltage-gated channel alpha subunit 10)
- SGK1 (serum/glucocorticoid regulated kinase 1)
- SLC5A6 (solute carrier family 5 member 6)
- SLC8A2 (solute carrier family 8 member A2)
- SLC24A2 (solute carrier family 24 member 2)
- SLC6A16 (solute carrier family 6 member 16)
- SLC24A3 (solute carrier family 24 member 3)
- SLC4A4 (solute carrier family 4 member 4)
- SLC12A1 (solute carrier family 12 member 1)
- NDUFA9 (NADH:ubiquinone oxidoreductase subunit A9)
- SLC17A4 (solute carrier family 17 member 4)
- SLC8A1 (solute carrier family 8 member A1)
- SLC6A3 (solute carrier family 6 member 3)
- SLC12A3 (solute carrier family 12 member 3)
- SLC6A1 (solute carrier family 6 member 1)
- SCNN1A (sodium channel epithelial 1 subunit alpha)
- SLC17A3 (solute carrier family 17 member 3)
- ANO6 (anoctamin 6)
- SCN5A (sodium voltage-gated channel alpha subunit 5)
- SLC4A8 (solute carrier family 4 member 8)
- SLC38A7 (solute carrier family 38 member 7)
- SCN7A (sodium voltage-gated channel alpha subunit 7)
- SCN4A (sodium voltage-gated channel alpha subunit 4)
- TPCN2 (two pore segment channel 2)
- HCN2 (hyperpolarization activated cyclic nucleotide gated potassium and sodium channel 2)
- SLC6A7 (solute carrier family 6 member 7)
- SLC4A11 (solute carrier family 4 member 11)
- ATP1A4 (ATPase Na+/K+ transporting subunit alpha 4)
